Relations of Homo sapiens TSHB in MSigDB transcription factor motif sets, through Pathway Commons

TSHB has its expression controlled by FOXA1; FOXL1; GATA1; LMO2; MECOM; POU1F1; POU2F1.